# Osteofibrous dysplasia

Organism: Homo sapiens
Source: Orphanet rare diseases and associated genes

Osteofibrous dysplasia is a rare, genetic primary bone dysplasia characterized by the presence of a benign, fibro-osseous, osteolytic tumor typically located in the tibia (occasionally the fibula, or both) and usually involving the anterior diaphyseal cortex with adjacent cortical expansion. It may on occasion be asymptomatic or may present with a palpable mass, pain, tenderness and/or anterior bowing of the tibia.

Associated genes (1):
- MET (MET proto-oncogene, receptor tyrosine kinase): disease-causing germline mutation(s) (gain of function), PMID:26637977 PMID:8276381 PMID:9234973

Identifier: ORPHA:488265
Parent terms: is a Primary bone dysplasia with disorganized development of skeletal components
